copper-dependent protein binding
Dictyostelium discoideum, Gene Ontology annotations

Binding to a protein or protein complex, in the presence of copper.

Identifier: GO:0032767
Parent terms: is a protein binding
Aspect: molecular function
Evidence codes: ISS sequence or structural similarity

Genes annotated directly (1):
- atox1 (copper transport protein): enables, ISS
